multidrug-resistant tuberculosis
Xenopus tropicalis, Alliance of Genome Resources disease annotations

A tuberculosis that is resistant to isoniazid and rifampicin, the two most powerful first-line anti-TB drugs.

Identifier: DOID:401
Synonyms: drug-resistant tuberculosis; MDR tuberculosis; multi-drug resistant tuberculosis
Parent terms: is a tuberculosis
Evidence codes: IEA electronic annotation

Associated genes (2):
- foxp3 (forkhead box P3): marker via orthology, IEA based on FOXP3 (Hsa)
- mhc2-dab (major histocompatibility complex, class II, DA beta): implicated via orthology, IEA based on HLA-DQB1 (Hsa), HLA-DRB1 (Hsa)
